NRF1 H1HESC HG19
Homo sapiens, ChEA3, ENCODE ChIP-seq library

Content: genes bound by the factor in one ENCODE ChIP-seq experiment

Putative targets (1838):
AADAT, AARS1, AATF, ABCA11P, ABCA17P, ABCA5, ABCC5, ABCF3, ABHD10, ABHD5, ABI2, ACAD10, ACAD9, ACAT2, ACBD6, ACCS, ACP1, ACSL3, ACTN4, ACTR1A, ACTR1B, ACTR8, ADAM10, ADAMTS1, ADAMTS14,
ADAMTSL3, ADH5, ADHFE1, ADO, ADPRS, AGO1, AGTPBP1, AGTRAP, AHI1, AHI1-DT, AK9, AKAP1, AKAP13, AKIP1, AKIRIN2, AKR7A2, AKT1S1, ALAS1, ALDOC, ALG1, ALG3, ALG5, ALG6, ALKBH4, ALKBH5,
AMACR, AMD1, AMDHD2, AMIGO1, AMOTL1, AMZ2, AMZ2P1, ANAPC10, ANAPC11, ANAPC2, ANGEL1, ANGEL2, ANK3, ANKRA2, ANKRD26, ANKRD34B, AP1M1, AP1S1, AP2A2, AP2M1, AP3B1, AP5M1, AP5Z1, APBA3, APBB2,
APC, APCDD1L, API5, APLP1, AQP11, AQR, ARF4, ARF6, ARFGAP3, ARHGAP12, ARHGAP29, ARHGAP44, ARHGDIA, ARHGEF18, ARHGEF26-AS1, ARL1, ARL16, ARL2BP, ARL5A, ARL6, ARMC2, ARMC8, ARPC1A, ARPC5L, AS3MT,
ASB1, ASB8, ASF1B, ASL, ASNSD1, ATAD2, ATAD3A, ATAD3B, ATF4, ATG10, ATG14, ATG4B, ATG5, ATG7, ATL3, ATOSA, ATOX1, ATP1A1, ATP2C2, ATP5F1C, ATP5MC3, ATP5MG, ATP6V0B, ATP6V1C1, ATP6V1F,
ATP6V1G1, ATP8B5P, ATR, ATRIP, ATXN7L3B, AUH, AXDND1, AZIN1, B3GALT4, B3GALT6, BBS12, BBS2, BBS7, BBS9, BCAT2, BCDIN3D, BCL2L11, BCL7A, BCL7B, BEX4, BFAR, BIRC6, BLOC1S5, BLOC1S5-TXNDC5, BLTP2,
BMAL2, BNIP2, BOLA1, BOP1, BPHL, BPNT1, BRAP, BRK1, BSN-DT, BTBD3, BTBD7, BTBD8, BTG3, BTRC, BUB1, C1GALT1, C1GALT1C1, C1QBP, C1QTNF4, C1S, C2CD2L, C2CD3, CA5BP1, CAB39, CADM1,
CADPS2, CALHM2, CALM1, CALU, CAMKMT, CANX, CAPN7, CAPNS1, CAPZA2, CARMIL3, CASP8AP2, CASTOR3P, CASZ1, CATSPERT, CBR1, CBX1, CBX2, CBX6, CBX7, CBY1, CC2D1A, CC2D1B, CCAR1, CCDC107, CCDC124,
CCDC127, CCDC150, CCDC152, CCDC157, CCDC160, CCDC167, CCDC43, CCDC61, CCDC71, CCDC86, CCDC87, CCDC88A, CCDC93, CCDC97, CCN1, CCNB1, CCNB2, CCNE2, CCNF, CCNJL, CCNO, CCNP, CCPG1, CCT6A, CD200,
CD274, CD320, CD47, CD59, CD9, CDC25C, CDC42SE2, CDC50A, CDC73, CDCP1, CDH1, CDK10, CDK20, CDKAL1, CDKN2D, CDS2, CEBPA, CENPC, CENPK, CEP120, CEP170, CEP19, CEP20, CEP57L1, CEP72,
CEP76, CEP85, CFAP36, CFAP52, CFAP58, CFL1P1, CGREF1, CHAC2, CHAF1B, CHCHD7, CHD1L, CHD8, CHIC1, CHIC2, CHMP2B, CHMP3, CHPF, CHRAC1, CHRNB2, CHTF8, CHTOP, CILK1, CIPC, CISD1, CITED4,
CKLF, CKLF-CMTM1, CLASRP, CLCN7, CLDN6, CLGN, CLIP3, CLIP4, CLK1, CLN8, CLOCK, CLP1, CLTCL1, CMTR1, CNIH1, CNKSR3, CNOT4, CNPY3, CNPY4, CNST, CNTROB, COA4, COA8, COCH, COG6,
COL9A3, COPB2, COPS7B, COQ2, CPEB3, CPLANE2, CPNE1, CPSF1, CPZ, CREB1, CRIP3, CRKL, CRTC1, CRYBB2P1, CSE1L, CSK, CSKMT, CSNK1G2, CTDNEP1, CTH, CTNNB1, CTR9, CTSC, CUTC, CYB561D2,
CYB5R4, CYP2U1, CYP51A1, D2HGDH, DAD1, DAGLB, DANCR, DAP, DAW1, DBF4, DBI, DCAF10, DCAF11, DCAF8, DCP1A, DCTN1, DCTN5, DCUN1D2, DDIT4, DDX25, DDX27, DDX41, DDX5, DDX52, DEF6,
DFFB, DGCR2, DGKQ, DHDDS, DHRS13, DHX15, DHX34, DHX57, DIAPH1, DIDO1, DISP2, DISP3, DIXDC1, DLD, DNA2, DNAAF1, DNAH14, DNAI1, DNAI7, DNAJA1, DNAJB1, DNAJB2, DNAJB5, DNAJB9, DNAJC1,
DNAJC10, DNAJC11, DNAJC19, DNAJC8, DNAJC9, DNM1L, DNM3, DNTTIP2, DOC2B, DOCK4, DOHH, DPF2, DPH1, DPH6, DPY19L2, DPY19L2P4, DRC11, DRC8, DRG1, DSG2, DSN1, DTNBP1, DTYMK, DUSP1, DUSP11,
DUSP18, DUSP5, DYM, DYNC2H1, DYNC2I1, DYNLL1, DYNLRB1, DYNLRB2, DYNLT1, DYNLT2B, DYNLT5, E2F6, E2F7, EAPP, ECHDC2, ECI1, EDEM2, EEF1AKMT1, EEF1DP3, EEF1G, EFHC1, EFTUD2, EGR1, EHD3, EI24,
EID2, EID2B, EID3, EIF3D, EIF3L, EIF4E2, EIF4G1, EIF4G2, EIF5B, EIPR1, ELMOD3, ELOB, ELOVL3, ELOVL4, ELOVL5, ELP1, EMC9, EMG1, ENGASE, ENPP4, ENPP5, ENTPD5, EPB41L2, EPHX1, ERCC6,
ERCC6L, ERF, ERGIC3, ERI1, ERICH6B, ERLIN1, ESRP1, ESS2, ETAA1, ETFB, ETFDH, ETFRF1, ETV3, EXOC7, EXOG, EXOSC10, EXOSC2, EXOSC6, EXOSC9, EZH1, FAABTP, FADD, FAM117A, FAM124A, FAM135A,
FAM151B, FAM161B, FAM162A, FAM234A, FAM234B, FAM3A, FAM43B, FAM66B, FAM66C, FAM86EP, FANCL, FARP2, FARSB, FASTKD2, FBL, FBXO21, FBXO22, FBXO31, FBXO7, FDX2, FEZ1, FFAR4, FGD6, FGF12, FGF2,
FGF9, FGGY, FHIP1B, FIG4, FIGN, FIGNL1, FIP1L1, FITM2, FKBP1B, FLNB, FLVCR1-DT, FLYWCH2, FNDC3A, FNTA, FOXN4, FPGT, FPGT-TNNI3K, FRMD8, FRY, FSD1, FSD1L, FTH1, FTX, FUCA1, FUNDC2,
FXR1, FZD3, FZD4, G2E3, GAA, GAD2, GADD45A, GADD45G, GADD45GIP1, GALNT3, GAPDH, GAPVD1, GBA1, GBF1, GCA, GCLC, GDAP1, GDPD1, GEMIN2, GEMIN4, GEMIN8P4, GEN1, GET1, GFER, GFOD2,
GIT2, GLB1, GLE1, GLIPR1L2, GLRX3, GLS, GLYCTK, GM2A, GMEB1, GMNN, GNB1, GNB1L, GNL3, GNPAT, GNPDA2, GNPTG, GOLGA1, GOLGA4, GOLGA5, GOLPH3, GOT2, GPAA1, GPAM, GPATCH11, GPATCH8,
GPD1L, GPD2, GPHA2, GPN2, GPRIN1, GPRIN2, GPSM2, GRAMD1C, GRHPR, GRINA, GRIPAP1, GRN, GRPEL1, GRSF1, GSR, GSS, GSTA4, GSTK1, GTF2E2, GTF2F2, GTF2H5, GTF3A, GTF3C1, GTF3C2, GTPBP10,
GTPBP8, GTSE1, GUK1, GXYLT1, H1-10, H1-10-AS1, H1-2, H4C1, HACD3, HACD4, HACL2, HAP1, HAUS3, HAUS6, HBS1L, HEBP2, HELLS, HELQ, HEMK2, HEY2, HGS, HIBADH, HIC1, HIGD1A, HIGD2A,
HILPDA, HINT1, HM13, HMGCLL1, HMGCR, HMGN3, HMGXB3, HNRNPA0, HNRNPAB, HNRNPH1, HNRNPH3, HNRNPLL, HNRNPM, HOXC13, HPCAL4, HPDL, HSDL2, HSP90AA1, HSP90AB1, HSPA4L, HSPD1, HTT, HYAL3, IBA57, ICMT,
ID4, IDE, IDH3A, IDI1, IDS, IER5L, IFNAR1, IFT122, IFT70A, IFT80, IFT81, IL17RD, ILK, IMMP2L, IMPA1, ING5, INPP4A, INSIG1, INSIG2, INTS11, INTS2, INTS5, INTS6, IP6K2, IPO9,
IQCC, IQCE, IRAG1-AS1, IRX6, ISCA1, ISCU, ISG15, ITCH, ITGAV, ITGB1BP1, ITPR1, IWS1, JADE2, JAG1, JAGN1, JMJD4, JPT2, KANSL3, KAT2A, KAT7, KATNA1, KBTBD11, KCND2, KCNJ2, KCTD13,
KCTD5, KDELR2, KDM1A, KDM4A, KDM5B, KDM5C, KIF11, KIF16B, KIF1A, KIF23, KIF2A, KIF2C, KIF3A, KIF4A, KIF5B, KIFAP3, KLHDC3, KLHL12, KLHL22, KLHL27, KLHL7, KLHL9, KLLN, KPNA1, KPNB1,
KRABD4, KXD1, L3MBTL1, L3MBTL3, LAMP1, LARP1B, LATS1, LDHA, LGMN, LHFPL1, LHPP, LHX2, LIG3, LIG4, LIMA1, LIN37, LIN7B, LINC00336, LINC01530, LINC01816, LINS1, LIPT1, LMLN, LPCAT1, LRATD1,
LRCH3, LRIF1, LRIG2, LRP11, LRPAP1, LRRC1, LRRC20, LRRC24, LRRC42, LRRC46, LRRC61, LRRIQ3, LSM7, LUZP6, LXN, LYAR, LYRM2, LYSMD4, LZTR1, M6PR, MAGEF1, MAK16, MALT1, MAN1B1, MANBA,
MANF, MAP1B, MAP1LC3B, MAP2, MAP2K4, MAP7D2, MAPK6, MAPRE3, MARS2, MARVELD2, MARVELD3, MAT2A, MAVS, MBD1, MBD3, MBTPS2, MCAT, MCM4, MCPH1, MCRIP1, MDH1B, MDM2, MDP1, MECR, MED18,
MED25, MED28, MED4, MED6, MED9, MEF2A, MEI1, MESD, METAP1D, METAP2, METTL1, METTL15, METTL22, METTL25B, METTL5, MFAP1, MICU2, MIEF1, MIER2, MILIP, MINDY1, MIPOL1, MIR130A, MIR1539, MIR1908,
MIR22HG, MIR3175, MIR3178, MIR3193, MIR320A, MIR3917, MIR3936HG, MIR4651, MITD1, MKNK1, MKRN1, MKRN2, MLH3, MLLT3, MMAA, MMADHC, MNS1, MOCS2, MOGS, MOK, MPHOSPH6, MREG, MRI1, MRM1, MRPL12,
MRPL14, MRPL15, MRPL17, MRPL20, MRPL30, MRPL36, MRPL38, MRPL42, MRPL45, MRPS18C, MRPS25, MRPS31, MRPS33, MRPS35, MRPS9, MRS2, MSH6, MSL3B, MTCH1, MTCH2, MTFMT, MTFR1L, MTG2, MTHFD2, MTHFSD,
MTMR12, MTMR14, MTMR3, MTPAP, MTPN, MTRF1L, MTSS1, MYBBP1A, MYCBP, MYH10, MYO19, NAA16, NAA25, NAA40, NADSYN1, NAE1, NAMPT, NANP, NAP1L4, NAPA, NAPB, NAPG, NARF, NAT10, NAXE,
NBEA, NBPF3, NCAN, NCAPG, NCAPH2, NCOA4, NCOR1, NDN, NDRG3, NDUFA5, NDUFA6, NDUFA8, NDUFAB1, NDUFAF4, NDUFB10, NDUFB4, NDUFS6, NDUFV3, NEAT1, NEK4, NEK8, NELFA, NELFCD, NEMF, NETO2,
NEURL2, NEUROD1, NF1, NF2, NFAT5, NFE2, NFX1, NFYB, NFYC, NGLY1, NHLRC1, NHP2, NIPA2, NLRP14, NMRK2, NNAT, NOA1, NOC2L, NOL7, NOM1, NOMO3, NOP2, NOP53, NOP56, NPDC1,
NPEPPS, NPLOC4, NPRL3, NPY1R, NR0B1, NR1D1, NR2C2AP, NRAS, NRCAM, NRG2, NRP2, NRXN1, NSL1, NSMCE3, NSUN2, NSUN7, NT5C, NT5C3B, NT5DC3, NUCLEOLIN, NUDC, NUDCD2, NUDT14, NUDT16L1, NUDT4,
NUDT7, NUDT9, NUFIP2, NUMA1, NUP107, NUP210, NUP35, NUP50, NUP62, NXF1, NXPH3, NXT1, OAT, OAZ1, OAZ2, OBI1, OFD1, OGDH, OGG1, OGT, OIP5, OMA1, OPA1, ORC2, ORMDL1,
OSBPL8, OSTM1, OTUD3, OTUD6B, OVOL2, OXR1, OXSM, PABIR1, PABIR2, PACC1, PACSIN1, PAG1, PAIP1, PAK2, PAK5, PALB2, PALD1, PALS1, PAM16, PAPSS1, PAQR3, PARK7, PARN, PARP2, PARS2,
PCCB, PCDHGB7, PCGF3, PCGF6, PCMT1, PCMTD1, PCMTD2, PCSK4, PDCD11, PDCD2L, PDCD4, PDCD5, PDCD6IP, PDGFRB, PDIA3, PDIA4, PDIA5, PDLIM5, PDRG1, PDZD11, PDZD7, PEDS1, PEDS1-UBE2V1, PET117, PEX16,
PEX3, PGAP1, PGLS, PHACTR4, PHB1, PHB2, PHKG2, PHOSPHO2, PHTF2, PI4KA, PID1, PIERCE2, PIF1, PIGH, PIGL, PIGO, PIGP, PIGT, PIK3R1, PIM3, PINK1, PIP4K2B, PIP4K2C, PIP5K1A, PITRM1,
PKHD1L1, PKIB, PKMYT1, PKNOX1, PLA2G12A, PLEKHA1, PLEKHA6, PLEKHA8, PLOD1, PLPPR1, PLPPR2, PLRG1, PLS1, PLXNB1, PM20D2, PMS2P1, PMS2P3, PNMA8A, PNMA8B, PNO1, PNP, POC1A, POFUT1, POFUT4, POLD1,
POLE4, POLH, POLI, POLK, POLR1C, POLR2F, POLR2H, POLR3H, POLRMT, POM121, POM121C, POMT1, POP1, POP4, POP7, POPDC1, POR, PPA2, PPAN, PPAN-P2RY11, PPCS, PPIC, PPIF, PPIH, PPM1D,
PPM1F, PPM1G, PPP1R12B, PPP1R2, PPP1R8, PPP2CA, PPP2R1A, PPP2R3C, PPP3CC, PPP4R3A, PPP5C, PRDM16, PREB, PRELID3A, PREPL, PRIM1, PRKAA1, PRKDC, PRKN, PRMT9, PRORSD1P, PRP4K, PRPF3, PRPF39, PRPF6,
PRPF8, PRPSAP1, PRRC1, PRXL2B, PSD3, PSENEN, PSMA2, PSMA3-AS1, PSMA4, PSMA5, PSMB10, PSMB3, PSMC3IP, PSMD12, PSMD2, PSMD9, PSME3, PSPC1, PTCD1, PTEN, PTGER1, PTGR1, PTGR2, PTPN5, PTPN6,
PTPRR, PTPRZ1, PTS, PTTG1IP, PUDP, PURG, PURPL, PUS7L, PUSL1, PVR, PWP1, PYGB, QTRT2, RAB14, RAB1A, RAB21, RAB23, RAB35, RAB39A, RAB3GAP2, RAB3IP, RAB4A, RAB6B, RABEP1, RABGAP1,
RABGEF1, RABGGTB, RAD50, RAD51AP1, RAF1, RAI14, RALGPS2, RANBP3, RAP2B, RAPGEF6, RB1CC1, RBAK, RBBP7, RBL2, RBM12, RBM17, RBM18, RBM23, RBM4, RBMX2, RBPJ, RBX1, RCC1, RDM1, RECQL4,
REEP4, RELA, RELL2, RELT, REPS1, RETREG2, REXO4, RFESD, RFX2, RFXAP, RGS19, RGS9BP, RHBDF2, RIPK4, RMDN1, RMND1, RNF114, RNF123, RNF138, RNF141, RNF146, RNF149, RNF168, RNF170, RNF212,
RNF216, RNF216P1, RNF26, RNF38, RNF8, RNFT2, RNU11, ROCK1, ROMO1, ROPN1L, RPA2, RPAP3, RPL10, RPL10A, RPL13, RPL14, RPL26L1, RPL28, RPL29, RPL3, RPL36, RPL37A, RPL7, RPLP0, RPP38,
RPRD1B, RPS10, RPS10-NUDT3, RPS15, RPS19BP1, RPS2, RPS21, RPS24, RPS29, RPS3A, RPSA, RPUSD2, RPUSD3, RRP7A, RRP7BP, RRP8, RSAD1, RSBN1, RSL1D1, RSL24D1, RSPH14, RTKN2, RTL8C, RTN3, RUSC1,
RWDD2B, RWDD3, S100A6, S100PBP, SACK1D, SAE1, SAFB2, SALL4, SAP30, SARAF, SBDS, SBDSP1, SBF1, SBF2, SBK1, SC5D, SCAMP1, SCAMP2, SCAMP3, SCAP, SCARNA2, SCN3B, SCP2, SDC2, SDCBP,
SDHA, SDHAF2, SDHAP2, SDHAP3, SDHB, SDR39U1, SEC23A, SEC23B, SEC24A, SEC24D, SEC61A2, SEC61G, SECISBP2, SELENOT, SEMA3C, SEMA6A, SENP7, SEPSECS, SEPTIN11, SERAC1, SERP1, SETD4, SF3B1, SFMBT1, SFPQ,
SFXN3, SGMS1, SGSM3, SGTA, SH2B1, SH3BGR, SHMT1, SIGIRR, SIKE1, SIL1, SIN3B, SINHCAF, SIRAL1, SIRT7, SKA1, SKA3, SKAP2, SKP2, SLAIN2, SLBP, SLC18A2, SLC1A5, SLC25A16, SLC25A29, SLC25A32,
SLC25A36, SLC25A4, SLC25A5-AS1, SLC27A2, SLC30A4, SLC30A5, SLC30A7, SLC35B3, SLC35D1, SLC35G1, SLC37A3, SLC37A4, SLC38A12, SLC38A7, SLC39A14, SLC39A6, SLC3A2, SLC46A1, SLC46A3, SLC49A4, SLC4A8, SLC50A1, SLC60A2, SLC67A2, SLC68A1,
SLC6A15, SLC7A10, SLC7A5P2, SLC9A2, SLC9B1, SLU7, SLX4, SMAD5, SMAP1, SMAP2, SMARCA5, SMARCD3, SMC5, SMG9, SMIM11, SMTN, SMURF1, SMYD3, SMYD4, SNAI3-AS1, SNAPC1, SNAR-G2, SND1, SNHG12, SNHG15,
SNHG3, SNRK, SNRNP25, SNRNP27, SNRNP48, SNRPA1, SNRPB2, SNRPD1, SNRPD2, SNRPN, SNU13, SNURF, SNW1, SNX14, SNX19, SNX4, SNX6, SNX7, SNX8, SOCS1, SOCS4, SOD1, SORD, SPAG5, SPAG8,
SPATA4, SPATA6, SPDL1, SPECC1L, SPG11, SPG7, SPIN1, SPIN3, SPOPL, SPPL2B, SPTAN1, SREK1, SRPK1, SRPK2, SRRM1, SRSF1, SRSF10, SRSF12, SRSF4, SRSF5, SRSF6, SRSF9, SSB, SSBP4, SSH2,
SSNA1, ST3GAL4, STAG3, STARD10, STARD3, STARD4, STEAP2, STIM2, STK11, STK17B, STK38, STMN1, STRAP, STRN, STRN4, STX12, STX17, STX1A, STX2, STXBP3, SUCLA2, SUFU, SUMF2, SUPT16H, SVBP,
SWI5, SYAP1, SYCE2, SYN2, SYNGR1, SYPL1, SYS1, SYS1-DBNDD2, TAB1, TAF12, TAF1B, TAF4B, TAF7, TARS1, TAX1BP3, TBC1D12, TBC1D13, TBC1D15, TBC1D17, TBC1D2, TBC1D20, TBC1D22B, TBC1D25, TBC1D8, TBCA,
TBK1, TCF25, TCFL5, TCTA, TDP1, TDRD3, TEKT1, TELO2, TENT5A, TERF2IP, TEX264, TFAM, TFAP2A, THAP5, THAP7-AS1, THBS1, THOC1, THUMPD3, THYN1, TIA1, TIGD4, TIMM13, TIMM44, TIMM8B, TIPARP,
TK1, TLE4, TM7SF2, TM9SF2, TMBIM1, TMCO6, TMED3, TMED5, TMED9, TMEM101, TMEM106B, TMEM106C, TMEM115, TMEM116, TMEM120B, TMEM145, TMEM14A, TMEM14B, TMEM161B, TMEM175, TMEM184B, TMEM185A, TMEM192, TMEM219, TMEM255A,
TMEM38B, TMEM41B, TMEM43, TMEM50A, TMEM53, TMEM70, TMEM87A, TMEM91, TMF1, TMOD3, TMSB10, TMX1, TMX3, TMX4, TNKS2, TNPO2, TNS2, TOMM20, TOMM20L, TOMM34, TOR3A, TPCN1, TPCN2, TPP2, TPR,
TPX2, TRA2A, TRADD, TRAF3IP2-AS1, TRAF4, TRAM1, TRAPPC4, TRAPPC5, TRIM23, TRIM25, TRIM32, TRIM37, TRIM59, TRIM61, TRIT1, TRMT11, TRNAU1AP, TRNP1, TRPM7, TRRAP, TRUB1, TSLIG3C, TSPAN12, TSPAN31, TSPYL5,
TSTD2, TTC13, TTC28-AS1, TTLL5, TUBA1C, TUBD1, TUBG2, TUBGCP4, TUBGCP6, TWF2, TXLNA, TXN, TXNRD3, U2AF2, UBA2, UBA52, UBAC2-AS1, UBE2G1, UBE2G2, UBE2S, UBE2T, UBE2V2, UBE3D, UBE4B, UBLCP1,
UBXN2B, UBXN7, UCKL1, UGGT2, ULK3, UNC93B1, UNG, UNK, UNKL, UQCR10, UQCR11, UQCRB, UQCRC1, UQCRFS1, URB2, USF1, USP1, USP10, USP14, USP19, USP21, USP36, USP39, USP53, UTP15,
UTP4, VAPB, VCF1, VCF2, VDAC3, VHL, VPS13A, VPS13C, VPS18, VPS26A, VPS28, VPS33A, VPS4A, VPS8, VTRNA2-1, WASHC2A, WASL, WDHD1, WDR20, WDR24, WDR25, WDR4, WDR41, WDR43, WDR45,
WDR45B, WIPI2, WSB1, XPA, XPNPEP1, XPO5, XPO7, XRCC1, XRCC2, YDJC, YEATS4, YES1, YIPF2, YIPF3, YIPF5, YLPM1, YTHDC1, YTHDF1, YWHAE, YWHAH, ZBED11, ZBTB17, ZBTB2, ZBTB24, ZBTB25,
ZBTB49, ZC2HC1C, ZC3H14, ZC3H8, ZC3HAV1, ZC4H2, ZCCHC8, ZDHHC16, ZDHHC7, ZFAND1, ZFAND5, ZFHX4, ZFP1, ZFP82, ZFR, ZFYVE19, ZFYVE27, ZFYVE28, ZKSCAN1, ZMAT3, ZMAT4, ZMYM1, ZMYM6, ZMYND10, ZNF106,
ZNF12, ZNF135, ZNF146, ZNF148, ZNF175, ZNF232, ZNF25, ZNF251, ZNF263, ZNF271P, ZNF28, ZNF281, ZNF285, ZNF286B, ZNF287, ZNF30, ZNF32, ZNF324B, ZNF329, ZNF337, ZNF347, ZNF37BP, ZNF382, ZNF391, ZNF395,
ZNF414, ZNF428, ZNF443, ZNF445, ZNF449, ZNF451, ZNF468, ZNF470, ZNF483, ZNF484, ZNF490, ZNF507, ZNF512B, ZNF518B, ZNF527, ZNF529, ZNF546, ZNF548, ZNF549, ZNF551, ZNF554, ZNF559-ZNF177, ZNF564, ZNF570, ZNF575,
ZNF576, ZNF583, ZNF585A, ZNF594, ZNF607, ZNF610, ZNF611, ZNF620, ZNF624, ZNF627, ZNF638, ZNF652, ZNF658, ZNF674, ZNF677, ZNF700, ZNF701, ZNF706, ZNF76, ZNF761, ZNF763, ZNF765, ZNF767P, ZNF770, ZNF789,
ZNF793, ZNF844, ZNF845, ZNF879, ZNF880, ZNF883, ZNHIT2, ZNRF1, ZP3, ZRSR2, ZSCAN30, ZSCAN32, ZXDC
